GO term: chorismate mutase activity
Species: Pseudomonas aeruginosa PAO1
Database: Gene Ontology annotations
Description: Catalysis of the reaction: chorismate = prephenate.
Identifier: GO:0004106
Parent terms: is a intramolecular transferase activity
Aspect: molecular function
Evidence codes: EXP inferred from experiment; IBA biological aspect of ancestor; IDA direct assay; IEA electronic annotation; ISS sequence or structural similarity

Genes annotated directly (3):
- PA5184 (chorismate mutase): enables, IDA PMID:11532214; IEA; IBA
- pchB (isochorismate-pyruvate lyase): enables, IDA PMID:11937513; IDA PMID:19432488; EXP PMID:21751784; IEA; 1 more
- pheA (bifunctional chorismate mutase/prephenate dehydratase): enables, IEA; ISS
